microRNA set: maternal process involved in female pregnancy
Species: Homo sapiens
Database: miEAA, miRPathDB GO Biological process mature

microRNAs (21):
- hsa-miR-378a-3p
- hsa-miR-222-3p
- hsa-miR-125b-5p
- hsa-miR-548h-3p
- hsa-miR-548z
- hsa-miR-548bb-3p
- hsa-miR-126-3p
- hsa-miR-3157-3p
- hsa-miR-144-3p
- hsa-miR-199a-3p
- hsa-miR-451a
- hsa-miR-206
- hsa-miR-381-3p
- hsa-miR-101-3p
- hsa-miR-125a-5p
- hsa-miR-22-3p
- hsa-miR-548ac
- hsa-miR-199a-5p
- hsa-miR-19a-3p
- hsa-miR-96-5p
- hsa-miR-548d-3p
